metencephalon sulcus limitans
Mus musculus, Alliance of Genome Resources curated wild-type expression

Identifier: EMAPA:17567
Parent terms: part of metencephalon lateral wall
Aspect: anatomical structure

Genes expressed here (5):
- Dennd6b (DENN domain containing 6B): (TS23, RNA in situ) PMID:21267068
- Add2 (adducin 2): (TS23, RNA in situ) PMID:21267068
- Lypd1 (Ly6/Plaur domain containing 1): (TS23, RNA in situ) PMID:21267068
- Nyap1 (neuronal tyrosine-phosphorylated phosphoinositide 3-kinase adaptor 1): (TS23, RNA in situ) PMID:21267068
- Lmcd1 (LIM and cysteine-rich domains 1): (TS20, RNA in situ) PMID:14516664
